Organism: Xenopus laevis
Source: Gene Ontology annotations
Aspect: molecular function
Evidence codes: IEA electronic annotation

Genes annotated directly: enables, IEA (4):
ero1a.L, gfer.L, qsox1.L, qsox2.S

GO term: thiol oxidase activity
Catalysis of the reaction: 2 R'C(R)SH + O2 = R'C(R)S-S(R)CR' + 2 H2O2.
Identifier: GO:0016972
Parent terms: is a disulfide oxidoreductase activity; is a oxidoreductase activity, acting on a sulfur group of donors, oxygen as acceptor
Child terms with annotated genes: flavin-dependent sulfhydryl oxidase activity (3)
